GO term: heteroduplex formation involved in double-strand break repair via synthesis-dependent strand annealing
Species: Drosophila melanogaster
Database: Gene Ontology annotations
Description: The formation of a stable duplex DNA that contains one strand from each of the two recombining DNA molecules resulting in the error-free repair of a double-strand break without the exchange of adjacent sequences.
Identifier: GO:0010709
Parent terms: is a heteroduplex formation; part of double-strand break repair via synthesis-dependent strand annealing
Aspect: biological process
Evidence codes: IMP mutant phenotype

Genes annotated directly (1):
- Marcal1 (Marcal1): involved in, IMP PMID:28258182
